Organism: Homo sapiens
Source: Harmonizome dataset DGIdb Drug Targets 2026
Set type: drug
Association: protein-drug associations by data aggregation and curation
Measurement: association by data aggregation

Genes (30):
PSORS1C2, TSHZ2, TBL1XR1, TRIB2, NTNG1, GREM2, MYT1L, PDZK1, MOCOS, POU5F1, PKD2, CCHCR1, NOTCH4, AOX1, CFLAR, XDH, UGT1A6, UGT1A5, UGT1A8, UGT1A7, UGT1A3, UGT1A10, UGT1A4, UGT1A9, UGT1A1,
CYP2C9, CYP2C19, CYP1A2, CYP2D6, CYP3A4

Gene set: ALLOPURINOL
A bicyclic structure comprising a pyrazole ring fused to a hydroxy-substituted pyrimidine ring. (Chemical Entities of Biological Interest Ontology, CHEBI_40279)
Link: https://dgidb.org/results?searchType=drug&searchTerms=ALLOPURINOL
